# X-linked severe congenital neutropenia

Organism: Rattus norvegicus
Source: Alliance of Genome Resources disease annotations
Evidence codes: IEA electronic annotation

A severe congenital neutropenia that has material basis in hemizygous activating mutation in WAS on chromosome Xp11.23.

Associated genes (1):
- Was (WASP actin nucleation promoting factor): implicated via orthology, IEA based on WAS (Hsa)

Identifier: DOID:0112128
Synonyms: SCNX; XLN
Parent terms: is a severe congenital neutropenia; is a X-linked recessive disease
